# mitotic sister chromatid separation

Organism: Dictyostelium discoideum
Source: Gene Ontology annotations
Aspect: biological process
Evidence codes: IBA biological aspect of ancestor

The process in which sister chromatids are physically detached from each other during mitosis.

Genes annotated directly (1):
- DDB_G0291894 (hypothetical protein): involved in, IBA

Identifier: GO:0051306
Synonyms: mitotic sister chromatid resolution; sister chromatid separation during mitosis
Parent terms: is a chromosome separation; is a mitotic cell cycle process; part of mitotic sister chromatid segregation
